Pathway: bumetanide pharmacodynamics pathway
Species: Homo sapiens
Database: Rat Genome Database Pathway Ontology annotations
Description: The pathway of bumetanide-target interaction and of the biochemical or physiological responses to drug. The drug blocks the luminal sodium-potassium-chloride symporter in the thick ascending limb of the loop of Henle. Bumetanide is used in the treatment of heart failure.  Genetic variations can cause differences in the response of the organism to the drug.
Identifier: PW:0002155
Parent terms: is a bumetanide drug pathway
Evidence codes: EXP inferred from experiment

Genes annotated directly: EXP from SMPDB (34):
- ATP1A1 (ATPase Na+/K+ transporting subunit alpha 1)
- ATP1B1 (ATPase Na+/K+ transporting subunit beta 1)
- AQP3 (aquaporin 3 (Gill blood group))
- AQP1 (aquaporin 1 (Colton blood group))
- SLC12A6 (solute carrier family 12 member 6)
- SCNN1A (sodium channel epithelial 1 subunit alpha)
- AQP2 (aquaporin 2)
- SLC1A1 (solute carrier family 1 member 1)
- SLC3A1 (solute carrier family 3 member 1)
- SLC3A2 (solute carrier family 3 member 2)
- ATP1B2 (ATPase Na+/K+ transporting subunit beta 2)
- SLC22A6 (solute carrier family 22 member 6)
- ATP1A4 (ATPase Na+/K+ transporting subunit alpha 4)
- ATP1B3 (ATPase Na+/K+ transporting subunit beta 3)
- SLC7A8 (solute carrier family 7 member 8)
- CLCNKA (chloride voltage-gated channel Ka)
- SLC7A9 (solute carrier family 7 member 9)
- ATP1B4 (ATPase Na+/K+ transporting family member beta 4)
- ATP1A2 (ATPase Na+/K+ transporting subunit alpha 2)
- ATP1A3 (ATPase Na+/K+ transporting subunit alpha 3)
- SLC12A3 (solute carrier family 12 member 3)
- SLC14A2 (solute carrier family 14 member 2)
- SLC6A20 (solute carrier family 6 member 20)
- SLC7A5 (solute carrier family 7 member 5)
- SLC38A4 (solute carrier family 38 member 4)
- SCNN1D (sodium channel epithelial 1 subunit delta)
- SLC12A1 (solute carrier family 12 member 1)
- SCNN1G (sodium channel epithelial 1 subunit gamma)
- NR3C2 (nuclear receptor subfamily 3 group C member 2)
- FXYD2 (FXYD domain containing ion transport regulator 2)
- SLC22A2 (solute carrier family 22 member 2)
- SLC7A7 (solute carrier family 7 member 7)
- SCNN1B (sodium channel epithelial 1 subunit beta)
- SLC7A6 (solute carrier family 7 member 6)
